# gga-miR-1713

Organism: Gallus gallus
Source: miRDB v6.0
Method: targets predicted by MirTarget, scored from 50 to 100; a score above 80 is most likely real

Predicted targets, score 80 to 90 (3):
CD72L2, CLCN5, FAIM2

Transcript models since retired from RefSeq, score 80 or more (2):
- XM_015278532
- XM_015278533
